Set: Folium-tuber vermis (VII)
Species: Mus musculus
Database: Enrichr library Allen Brain Atlas
Set type: genes expressed above or below the brain average in a brain structure
Resource: http://www.brain-map.org/

Up-regulated or higher (301):
Arap1 Zic2 Pcp2 Dnm3 Coro2b Rprd1b Pxk Cdk1 Nat8b-ps Hunk Tmem80 Zfyve26 Plxdc1 Tex261 Cyp20a1 Lhx1 Cxcr1 Zfp687 Grik2 Sestd1 Or1l8 Grid2 Kcnc1 Selenom Odf2
Sprr3 Cd79a Klk4 Pcdhgc3 Wiz Slc9a5 Tnc Bpifc Tfcp2l1 St3gal2 Pax6 Mtus1 Phc2 Kcnk1 Gpr63 Pdcl Fam107a Col18a1 Sh2d4b OR3A3 Or9a2 Gna13 Dck Stk17b Gpr37l1
Impdh1 Foxp4 Hif3a Pde5a Kcnt1 Cdc42ep4 Hcn4 Tbc1d25 Lcat Mmp25 Slc7a7 Il16 Ptch1 H4c16 A2m Rps6kb2 Dusp5 Slc35c1 Rims2 Casq2 Ptprm Gng13 Lrrc63 Kctd19 Wnt3
Trip6 Pirt CCDC169-SOHLH2 Cbln1 Pla2g2e C1ORF21 Strn3 Pkd2l2 Mpeg1 Clcnkb Cdkn1b TSSK1B Als2 Mybpc3 Oit3 Atp2a3 Wnt4 Chn2 Neurod1 Ifnk Ntn3 Dll4 Reln Ythdc2 Cherp
Rilp Cbln3 Smad2 Ltbp2 Dnase1 Ddx3y En2 Ablim1 Dnali1 Stat4 Paqr6 Rnf19b Gprc5c Dpf3 Opn3 Hsd11b1 Coxfa4l2 Dgkd Galnt13 Sec24b C3ORF58 OR7C2 Armc2 Fuz Selenon
Ppp6r2 Or5i1 Dipk1c Avpr1a Hopx Ptprr Lgi4 Snrk Hepacam Sec31b Chrdl1 Nlrp2 Arhgap5 Dusp10 Prex2 Trim10 C16ORF95 Rusc1 Itpripl2 Zfp296 Smpx Rnh1 Spink8 Wnt7a Prss57
Fosl1 Pigg S1pr1 Grin2c Dido1 Acot2 Pepd Kitl Tmem89 Pnma3 Psd2 Npbwr1 Hbegf Vim Pkp3 Tchhl1 Krt81 Mmp24 Ntn1 Ptprz1 Cnksr3 Catsper1 Slc4a4 Radil Vgll2
ZNF384 Hoxc9 Iglon5 Arhgap31 Lgr4 Slc9a3 Kcnn3 Specc1 Tjp2 Cbll1 Fshr Gli1 Serpinb7 Pcsk6 Ptger1 Awat1 Tmem204 Dnajc3 Med1 Gpr142 ZNF799 Krt84 Card6 Il7 Taok2
Timp4 Lfng Ptpn18 Rcor2 Chd7 CLCA4 Max Zpbp Fam107b Smc3 Ebf1 Or4d5 Cep295nl Rps6ka1 Zbtb46 Cd207 Rrad Pitpnm1 Msh5 Uap1l1 Alpk2 Cep120 Hdac10 Astn2 Creg1
Clec14a CXORF23 Tbx3 Cadm3 Zfp865 Asph Acsbg1 Pi16 Aph1b Tbpl2 Cdh15 Nobox Hipk2 B4galt4 Erc1 Exph5 Prpf38b Dpep2 Stk36 Slc41a3 Syne1 Arl6ip6 Pogk Mrgprg Slc1a6
Pcgf2 Mpzl1 Frem1 Ubn2 Dap Htr1b Fgf7 Appl2 Them4 LOC100507656 Trpc3 Gabrr2 Slc25a18 Nr2c2ap Hk2 Dao Arhgef37 CCL3L3 C12ORF29 Sema4c Slc20a2 B3galnt2 Nkain4 Pde6h Dkk4
Wfdc5 KIAA1377 Aff1 Rdh11 Wdr38 Mmp10 Cep76 Grm4 B3gnt5 Slc35d1 Btg1 Ankrd60 Piwil4 Mybpc1 Cyth3 Fam117a Zic1 Boc Gdf10 Pikfyve C9ORF85 Antxrl Calb2 Slc22a4 KIAA2026
Metrn

Down-regulated or lower (300):
Akap1, Crem, Fam20b, Ereg, Flywch1, Kcnt2, Akt1, Cyp51, Rerg, Magi3, Hectd2, Pcdh7, Sod1, Tceal9, Nrsn1, Adck5, Swi5, Gtf3a, Arr3, Ddi2, Htr2c, Rdx, Chrna7, Anapc4, Csnk1e,
Rpa3, Zfp410, Pcdh11x, Phf23, Klhdc4, Morc1, Memo1, Thoc3, Agbl4, Sgsm1, Irx3, Fbp1, Mageb16, Nol3, ZNF773, Gramd1a, Fstl5, Cstf2, Homer2, Morn3, Agrn, Pdlim7, Spats2, Cdkn2c, Resp18,
Ssh3, Rcc1, Med31, Bscl2, Rpl8, Trim63, Fto, Prpf38a, Myh11, Dcxr, Ssbp4, Acer3, Dnajc13, Nudc, Ftsj3, Sirt3, Exosc7, Rps25, Hsf4, Isca1, Isoc1, Emcn, Cox7a2l, Carhsp1, Enah,
Wdr4, Eml2, Rrp7a, Rhbdd2, Nudt15, Nfx1, Ttc3, N4bp2l2, Nsa2, Rexo2, Ptpn11, Itga2b, Rabepk, Nars2, Pecr, Rps3, Wnt9a, Pafah1b2, Klhl21, Zfpl1, Ccn4, Mest, Slc22a17, Evl, Begain,
Vti1b, Stk32c, Rpl6, Slc6a11, Ids, Pld3, Rps28, Rps21, Slc25a12, Thap4, Cyrib, Lmbrd1, Csk, Gga2, Nudt1, Klhl20, Erh, Rgs4, Ezh1, Ralyl, Wdr47, Wdr6, Herc2, Mmp12, Rab23,
Fabp3, Gpc3, Hgsnat, Slc1a1, Ssx2ip, Frat1, Trpc6, Plek2, Insyn2a, Fbxo32, Khk, Cmpk1, Uckl1, Atmin, Atxn7l3b, Atg16l2, Marcksl1, Rnf14, F8, ZNF483, Armcx1, Gpx4, Tmem53, Pip4k2a, Carmil3,
Ccdc77, Mgat4c, Prrc1, Aurka, Dynll1, Usp11, Cartpt, Adck1, Il31ra, Cpne6, Cdk4, Zdbf2, Rps24, SERPINB4, Mtif2, Farp2, Fmo1, Ica1l, Itga10, Hook2, Cog2, Rpl23, Dync1li1, Nucb2, Usp37,
Chrm3, Ddhd1, Parvg, Slc9a1, Fdps, N4bp2l1, Acp2, Clcf1, Tor1aip2, Tspan10, Nsun2, Pak3, Ndufb9, Phka2, Robo1, Eef1g, Rgs11, Cacna1h, Abcd1, Gabra3, Chst1, Tbc1d10b, Bin1, Mc4r, Ephb6,
Nol6, Rps16, KIAA1598, Bend5, Agpat4, Vstm2b, Drc3, Vwa5b2, Rnf180, Macc1, Pank3, Lrrc7, Baiap2l1, Mns1, Cbln4, Snapc1, Fbxo9, Mrpl30, Uchl1, Cib2, Syngr3, Erbb4, Txndc5, Prkar1b, Matk,
Nop56, Zdhhc20, L2hgdh, Pth2r, Necab2, Slc6a7, Tuba1b, Tbc1d14, Tmem179, Tro, Qrfpr, Fbxl2, Tmbim6, Tspan17, Fabp5, Pla2g15, Mycbp2, Hap1, Mrpl36, Hsp90ab1, Rgs17, Tubg2, Camta1, Uhrf1, Rogdi,
Ccdc28a, Hsd17b13, Exosc10, Ppia, Tceal6, Comt, C1ORF54, Lmbr1, Egfl7, Rasgrf1, Akap10, Sgsm2, Sntg1, Sulf2, Hdac3, Rps23, Lmna, Rps15, Vps37c, Tcea2, Nck2, Rps20, KIAA0895, Ace, Oprl1,
Rpl35, Stmn1, Terf1, Rab27b, C3ORF52, Slit2, Arpc1a, Dus1l, Asphd2, Rps8, Sugp2, Olfm2, Il4, Lime1, Gpc1, Pam, Riok2, Nrp2, Cox7a2, Nle1, Crtac1, Lingo1, Sorcs1, Dpcd, Rpl35a
